# adult antennal lobe projection neuron VM6 adPN

Organism: Drosophila melanogaster
Source: Alliance of Genome Resources curated wild-type expression

Adult unilateral, uniglomerular antennal lobe projection neuron from the ad neuroblast (ALad1) lineage with dendrites that mainly innervate antennal lobe glomerulus VM6 (Bates et al., 2020). It receives primarily olfactory input (Marin et al., 2020). It is born from the seventh division of neuroblast ALad1 during embryogenesis (Yu et al., 2010). There is one of these cells per hemisphere, it is cholinergic and it fasciculates with the medial antennal lobe tract to project to the mushroom body calyx and lateral horn (Bates et al., 2020; Marin et al., 2020).

Genes expressed here (2):
- Eaat2 (Excitatory amino acid transporter 2): (adult stage, in situ reporter) PMID:21484805
- acj6 (abnormal chemosensory jump 6): (adult stage, in situ reporter) PMID:20808769

Identifier: FBbt:00100379
Synonyms: adult antennal lobe projection neuron VC5 adPN; adult antennal lobe projection neuron VM6+VP1 adPN; VC5 adPN; VC5+ adPN; VM6+VP1 adPN; VM6_adPN
Parent terms: is a persistent antennal lobe projection neuron; is a unilateral antennal lobe projection neuron; is a adult olfactory projection neuron; is a antennal lobe projection neuron to mushroom body; is a adult antennal lobe projection neuron to lateral horn; is a adult cholinergic neuron; is a adult uniglomerular antennal lobe projection neuron adPN
